microRNA set: TMEM180
Species: Homo sapiens
Database: miEAA, NPInter mature

microRNAs (2):
hsa-miR-7-2-3p, hsa-miR-4644
